Gene list: endoribonuclease activity, producing 5'-phosphomonoesters (GO:0016891)
Species: Caenorhabditis elegans
Database: WormEnrichr library Coexpression Predicted GO Molecular Function 2018
Set type: genes predicted for the term from their co-expression with genes already linked to it

Genes (42):
- apc-1 (Anaphase-promoting complex subunit 1)
- ari-1.4 (Ariadne domain-containing protein;RBR-type E3 ubiquitin transferase)
- bmk-1 (Kinesin-like protein)
- cep-1 (Transcription factor cep-1)
- cku-70 (Ku domain-containing protein)
- com-1 (DNA endonuclease activator Ctp1 C-terminal domain-containing protein)
- dna-2 (DNA replication ATP-dependent helicase/nuclease DNA2)
- drh-3 (Helicase ATP-binding domain-containing protein)
- dscc-1 (Sister chromatid cohesion protein DCC1)
- eri-1 (3'-5' exonuclease eri-1)
- F52C6.3 (Ubiquitin-like domain-containing protein)
- F55A11.4 (EF-hand domain-containing protein)
- F56D2.2 (RBR-type E3 ubiquitin transferase)
- gld-3 (Defective in germ line development protein 3)
- glh-3 (ATP-dependent RNA helicase glh-3)
- him-1 (Structural maintenance of chromosomes protein 1)
- hira-1 (Protein HIRA;Protein HIRA-like C-terminal domain-containing protein)
- icp-1 (Inner centromere protein ARK-binding domain-containing protein)
- ima-1 (Importin subunit alpha-1)
- lex-1 (Tat-binding homolog 7)
- lin-54 (CRC domain-containing protein;Protein lin-54)
- mcm-10 (Protein MCM10 homolog)
- mes-4 (Histone-lysine N-methyltransferase mes-4)
- mre-11 (Double-strand break repair protein mre-11)
- msh-2 (DNA mismatch repair proteins mutS family domain-containing protein)
- mut-7 (Exonuclease mut-7)
- npp-10 (Nuclear pore complex protein Nup98)
- pash-1 (DRBM domain-containing protein)
- plk-1 (Serine/threonine-protein kinase plk-1)
- pold-1 (DNA polymerase delta catalytic subunit)
- polh-1 (DNA polymerase eta)
- rad-51 (DNA repair protein RAD51 homolog)
- rcor-1 (REST corepressor rcor-1)
- rpb-3 (DNA-directed RNA polymerase RpoA/D/Rpb3-type domain-containing protein)
- scc-1 (Sister chromatid cohesion protein 1)
- slx-1 (Structure-specific endonuclease subunit SLX1 homolog)
- smgl-2 (ATP-dependent RNA helicase DHX34)
- such-1 (Suppressor of spindle checkpoint defect 1)
- tim-1 (Protein timeless homolog)
- wago-1 (Argonaute protein wago-1)
- wee-1.3 (Membrane-associated tyrosine- and threonine-specific cdc2-inhibitory kinase wee-1.3)
- ythc-2 (putative ATP-dependent RNA helicase spindle-E)
